# vasodilation (GO:0042311)

Organism: Mus musculus
Source: miEAA, GO Annotations indirect mature

microRNAs (101):
- mmu-miR-181b-5p
- mmu-miR-466i-3p
- mmu-miR-144-3p
- mmu-miR-668-3p
- mmu-miR-466l-5p
- mmu-miR-124-3p
- mmu-miR-541-5p
- mmu-miR-206-3p
- mmu-miR-30e-5p
- mmu-miR-30a-5p
- mmu-miR-324-3p
- mmu-miR-466q
- mmu-miR-19b-3p
- mmu-let-7e-5p
- mmu-miR-1192
- mmu-miR-149-5p
- mmu-miR-3089-5p
- mmu-let-7b-5p
- mmu-miR-181a-5p
- mmu-miR-129-5p
- mmu-miR-204-5p
- mmu-miR-16-1-3p
- mmu-miR-466d-5p
- mmu-miR-335-3p
- mmu-miR-672-3p
- mmu-miR-16-5p
- mmu-miR-296-3p
- mmu-miR-466i-5p
- mmu-miR-3082-5p
- mmu-miR-466n-5p
- mmu-miR-298-5p
- mmu-miR-499-5p
- mmu-miR-7212-3p
- mmu-miR-20b-5p
- mmu-miR-200a-3p
- mmu-miR-599
- mmu-miR-466f-3p
- mmu-miR-146b-5p
- mmu-miR-374b-5p
- mmu-miR-34b-5p
- mmu-miR-3065-5p
- mmu-miR-466k
- mmu-miR-34a-5p
- mmu-miR-30c-5p
- mmu-miR-17-5p
- mmu-miR-433-3p
- mmu-miR-150-5p
- mmu-miR-1a-3p
- mmu-miR-29b-3p
- mmu-miR-501-3p
- mmu-miR-217-5p
- mmu-miR-195a-5p
- mmu-miR-138-5p
- mmu-miR-96-3p
- mmu-miR-133a-3p
- mmu-miR-669m-3p
- mmu-miR-9-5p
- mmu-miR-495-3p
- mmu-miR-7a-5p
- mmu-miR-93-5p
- mmu-miR-351-5p
- mmu-miR-329-3p
- mmu-miR-592-5p
- mmu-miR-539-3p
- mmu-miR-17-3p
- mmu-miR-362-3p
- mmu-miR-20a-5p
- mmu-miR-466j
- mmu-miR-3088-3p
- mmu-miR-126a-3p
- mmu-miR-758-3p
- mmu-miR-425-5p
- mmu-miR-466m-5p
- mmu-miR-1195
- mmu-miR-362-5p
- mmu-miR-467f
- mmu-miR-5101
- mmu-miR-503-5p
- mmu-miR-7b-5p
- mmu-miR-381-3p
- mmu-miR-3105-5p
- mmu-miR-106a-5p
- mmu-miR-21a-5p
- mmu-miR-369-3p
- mmu-miR-301b-3p
- mmu-miR-759
- mmu-miR-15a-5p
- mmu-miR-19a-3p
- mmu-miR-125b-5p
- mmu-miR-22-3p
- mmu-miR-669m-5p
- mmu-miR-713
- mmu-miR-669c-3p
- mmu-miR-8118
- mmu-miR-146a-5p
- mmu-miR-466h-5p
- mmu-miR-199a-5p
- mmu-miR-669n
- mmu-miR-503-3p
- mmu-miR-222-3p
- mmu-miR-340-5p
